developmental and epileptic encephalopathy 94
Rattus norvegicus, Rat Genome Database disease ontology annotations

A developmental and epileptic encephalopathy characterized by onset of multiple seizure types in the first few years of life and associated with poor prognosis and that has material basis in heterozygous mutation in the CHD2 gene on chromosome 15q26.

Identifier: DOID:0081325
Synonyms: CHD2-related disorder; DEE94
Parent terms: is a developmental and epileptic encephalopathy
Evidence codes: ISO sequence orthology

Genes annotated directly (2):
- Slc6a1 (solute carrier family 6 member 1): ISO from ClinVar PMID:25741868
- Chd2 (chromodomain helicase DNA binding protein 2): ISO from OMIM; ISO from ClinVar PMID:16199547
